# HS746T STOMACH

Organism: Homo sapiens
Source: Enrichr library Cancer Cell Line Encyclopedia
Set type: genes highly expressed in a cancer cell line relative to other lines
Resource: https://portals.broadinstitute.org/ccle/home

Genes (103):
- ABCC9 (ATP binding cassette subfamily C member 9)
- ACOX2 (acyl-CoA oxidase 2)
- ADTRP (androgen dependent TFPI regulating protein)
- ANGPTL4 (angiopoietin like 4)
- ASPA (aspartoacylase)
- AZI2 (5-azacytidine induced 2)
- BET1 (Bet1 golgi vesicular membrane trafficking protein)
- C10orf55 (chromosome 10 putative open reading frame 55)
- CAPZA2 (capping actin protein of muscle Z-line subunit alpha 2)
- CCDC102B (coiled-coil domain containing 102B)
- CFAP96 (cilia and flagella associated protein 96)
- COL19A1 (collagen type XIX alpha 1 chain)
- CPXCR1 (CPX chromosome region candidate 1)
- CTF1 (cardiotrophin 1)
- DNAH11 (dynein axonemal heavy chain 11)
- DNAJB5 (DnaJ heat shock protein family (Hsp40) member B5)
- DNTTIP1 (deoxynucleotidyltransferase terminal interacting protein 1)
- DTNA (dystrobrevin alpha)
- EDNRA (endothelin receptor type A)
- ELK3 (ETS transcription factor ELK3)
- ESM1 (endothelial cell specific molecule 1)
- FADD (Fas associated via death domain)
- FBXL13 (F-box and leucine rich repeat protein 13)
- FBXL2 (F-box and leucine rich repeat protein 2)
- GABRB1 (gamma-aminobutyric acid type A receptor subunit beta1)
- GPC5 (glypican 5)
- GRPR (gastrin releasing peptide receptor)
- GUSB (glucuronidase beta)
- GUSBP5 (GUSB pseudogene 5)
- IL33R (interleukin 33 receptor)
- INSC (INSC spindle orientation adaptor protein)
- JMJD6 (jumonji domain containing 6, arginine demethylase and lysine hydroxylase)
- LINC01023 (long independently transcribed non-coding RNA 1023)
- LINC01588 (long independently transcribed non-coding RNA 1588)
- LINC01711 (long independently transcribed non-coding RNA 1711)
- LOC100049716
- LOC100127891
- LOC100128737
- LOC100505478
- LOC100505562
- LOC100505592
- LOC100505841
- LOC100507009
- LOC100507568
- LOC149773
- LOC340017
- LOC643923
- LOC729296 (uncharacterized LOC729296)
- LOC730755
- LOC731223
- MAPKAP1 (MAPK associated protein 1)
- MBL1P (mannose binding lectin 1, pseudogene)
- MIR210HG (MIR210 host gene)
- MPP4 (MAGUK p55 scaffold protein 4)
- MYH16 (myosin heavy chain 16)
- NCDN (neurochondrin)
- NRBF2 (nuclear receptor binding factor 2)
- NRK (Nik related kinase)
- OMD (osteomodulin)
- PAEP (progestagen associated endometrial protein)
- PALM2AKAP2 (PALM2 and AKAP2 fusion)
- PDAP1 (PDGFA associated protein 1)
- PDCD1LG2 (programmed cell death 1 ligand 2)
- PDE2A (phosphodiesterase 2A)
- PIGL (phosphatidylinositol glycan anchor biosynthesis class L)
- PLA2G1B (phospholipase A2 group IB)
- PLCZ1 (phospholipase C zeta 1)
- PLD5 (phospholipase D family member 5)
- PRIM2 (DNA primase subunit 2)
- PSORS1C1 (psoriasis susceptibility 1 candidate 1)
- RFX1 (regulatory factor X1)
- SACK1A (scaffolding CK1 anchoring protein A)
- SEM1 (SEM1 26S proteasome subunit)
- SFTA3 (surfactant associated 3)
- SHC3 (SHC adaptor protein 3)
- SLC26A3 (solute carrier family 26 member 3)
- SLC26A8 (solute carrier family 26 member 8)
- SLC35F4 (solute carrier family 35 member F4)
- SMG6 (SMG6 nonsense mediated mRNA decay factor)
- SNX21 (sorting nexin family member 21)
- SPATA4 (spermatogenesis associated 4)
- SPTLC1 (serine palmitoyltransferase long chain base subunit 1)
- ST7 (suppression of tumorigenicity 7)
- ST7-AS1 (ST7 antisense RNA 1)
- ST7-AS2 (ST7 antisense RNA 2)
- SULT1B1 (sulfotransferase family 1B member 1)
- SUSD5 (sushi domain containing 5)
- TACR1 (tachykinin receptor 1)
- TMPRSS11E (transmembrane serine protease 11E)
- TPGS1 (tubulin polyglutamylase complex subunit 1)
- TRPC6 (transient receptor potential cation channel subfamily C member 6)
- TSGA10IP (testis specific 10 interacting protein)
- TTLL11 (tubulin tyrosine ligase like 11)
- TUBGCP2 (tubulin gamma complex component 2)
- VTI1A (vesicle transport through interaction with t-SNAREs 1A)
- WFDC10B (WAP four-disulfide core domain 10B)
- WFDC13 (WAP four-disulfide core domain 13)
- WFDC3 (WAP four-disulfide core domain 3)
- XK (X-linked Kx blood group antigen, Kell and VPS13A binding protein)
- ZBTB49 (zinc finger and BTB domain containing 49)
- ZCWPW2 (zinc finger CW-type and PWWP domain containing 2)
- ZNF385D (zinc finger protein 385D)
- ZNF474 (zinc finger protein 474)
